Organism: Homo sapiens
Source: miEAA, miRBase Cluster precursor

microRNAs (2):
- hsa-mir-199b
- hsa-mir-3154

microRNA set: chr9 128244721 128245030
